Gene set: T Cell Bone Marrow Mouse
Species: Mus musculus
Database: Enrichr library CellMarker 2024
Set type: marker genes of a cell type
Resource: http://bio-bigdata.hrbmu.edu.cn/CellMarker/

Genes (17):
- Cd27 (CD27 antigen)
- Cd28 (CD28 antigen)
- Cd3d (CD3 antigen, delta polypeptide)
- Cd3e (CD3 antigen, epsilon polypeptide)
- Cd3g (CD3 antigen, gamma polypeptide)
- Cd4 (CD4 antigen)
- Ctla4 (cytotoxic T-lymphocyte-associated protein 4)
- Cxcr5 (C-X-C motif chemokine receptor 5)
- Icos (inducible T cell co-stimulator)
- Ifng (interferon gamma)
- Il2ra (interleukin 2 receptor, alpha chain)
- Il7r (interleukin 7 receptor)
- Itga2 (integrin alpha 2)
- Orc3 (origin recognition complex, subunit 3)
- Pdcd1 (programmed cell death 1)
- Ptprc (protein tyrosine phosphatase receptor type C)
- Thy1 (thymus cell antigen 1, theta)
